Organism: Homo sapiens
Source: TransmiR v3, ChIP-seq

Level 1: binding at a predicted promoter (2):
- hsa-mir-8089
- hsa-mir-12136

Transcription factor: ZNF514 (zinc finger protein 514)
